Organism: Saccharomyces cerevisiae S288C
Source: Alliance of Genome Resources disease annotations
Evidence codes: IEA electronic annotation

Associated genes (1):
- TEP1 (putative phosphatidylinositol-3,4,5-trisphosphate 3-phosphatase): implicated via orthology, IEA based on Pten (Mmu)

Further genes annotated to more specific terms (2):
SCH9 SEC23

Disease: Cowden syndrome
A hamartoma syndrome characterized by multiple noncancerous, tumor-like growths (hamartomas) and an increased risk of certain forms of cancer, especially breast, thyroid and endometrium.
Identifier: DOID:6457
Synonyms: CD; cerebellum dysplastic gangliocytoma; cerebellum dysplastic gangliocytomas; Cowden's disease; Cowden's syndrome; Cowden disease
Parent terms: is a hamartoma syndrome
Child terms with annotated genes: Cowden syndrome 1 (1); Cowden syndrome 6 (1); Cowden syndrome 7 (1)
